Organism: Homo sapiens
Source: Harmonizome dataset Allen Brain Atlas Adult Human Brain Tissue Gene Expression Profiles
Set type: tissue
Association: gene-tissue associations by differential expression of gene across tissues
Measurement: gene expression by microarray

High expression (1162):
EBF4, LOC200726, ASPG, HMGB3P6, RAB3B, HMGB3P1, NUDT17, SFXN1, HMGB3, CLIP3, TTC9, ARX, NIPSNAP1, HDAC5, STAC, EIF2AK1, CRAT, TTN, TOMM40, BAG2, LHX8, PRIMA1, NPAS1, LHX6, ATP13A2,
NGFR, DDX11L5, TMED6, BORCS6, ZAR1L, SLC25A1, VMA21, ASIC2, CACNA2D2, LNP1, INSYN2A, IL15, WASH3P, RNFT2, HTR1E, TAC3, NLRP1, ZRANB3, INPP4B, OR7G1, ASIC4, CRABP2, RESP18, BCAT1, TPGS2,
DLX6-AS1, ABCF3, ACLY, TAL2, PTDSS1, SOX6, PRICKLE4, CHEK2, OXTR, TSPAN12, CTXN3, SNTG2, ELAVL2, CHRM2, ZNF804A, PPIL1, C12orf75, CES5A, PANX3, LOC338620, VDR, DYNC1H1, SHISA3, CHEK1, CDC25A,
DLX5, FAM78B, SLC6A1, OR7E156P, STK32B, GAD1, SLC17A5, DGKK, FRZB, HMGB3P22, USP32, PDE1C, STMN3, PYCR1, SLC12A1, GGH, INPP5K, SVIL, GOLGA2, MAST2, TBC1D8, CREG1, PRKAR2B, LYPD1, WASH2P,
ZAR1, ASS1, S100Z, PDHB, PXDNL, CD36, ATXN3, CLCN6, CCDC137, SLC7A7, PALM2AKAP2, DUSP13B, DAPL1, CHAT, HSP90AB1, FGF13, MYH15, PLEKHM3, CAPN12, ADPGK, CFTR, KIAA1191, LARP1, OSBP, LRRC8A,
ALG9, PLA2G3, FDPS, MUC3B, ARL8A, OR7E36P, CDH8, LHFPL2, RBM18, SLC25A39, PROC, ECEL1, MAEA, LDHD, LYPD6B, BLTP1, SEMA3E, AMACR, CNTNAP3P2, OR2M4, RAB3C, MYO5B, EXOC2, HMGB3P27, LOC441052,
LUZP2, CCDC178, TM2D2, ATP8B4, KPNB1, CLEC18B, HSD17B7, SAMD4B, H1-6, SLC17A8, NFE2L1, CLTCL1, OGDHL, CERT1, NRN1L, CALB1, IGF1, GALNTL6, SLC2A13, HPD, STAR, FLVCR1-DT, MTFR1L, SRPK2, GARS1,
BNIP1, HES4, NCAM2, ATP8A2, MINDY3, HSP90AA1, SSR1, MMP15, ARL6IP1, MEST, STING1, LRRC36, AP1M1, HCFC1R1, GNPTG, HSPA5, EEIG2, ATPSCKMT, ELAC2, DNAJC18, TXLNB, IL21R, LONRF1, CLGN, MPV17L2,
WARS1, SCML1, CNR1, ALKBH5, LOC729722, SH3BGRL3, C8G, EIF3CL, CALHM1, CAMLG, PSEN2, OR7E91P, SPHKAP, DFFA, TP53BP1, LOC100294033, FGF10, ARHGAP6, RTL9, MYO5BP2, RIPOR2, SMARCAL1, MNMIP1, SIX3, KCTD21,
UST, PODXL2, RETREG2, UQCC1, SATL1, DDA1, GJD2, NIPA2, SLC29A4, ZFP28, RINL, SAMD3, TMEM200A, COL25A1, ACTC1, ST13, AMIGO2, TXNRD1, FLJ38576, CNNM2, EPHA5-AS1, SLC35F6, MCUB, CD274, TTPAL,
GYG1, TMEM97, APOOL, BARX2, LRRC55, SMIM10L2A, GXYLT1, BPHL, CDT1, DNTTIP2, RCBTB1, TRPC3, OLA1, GRIP1, ACSL4, HMGCR, WDR77, HERC2, HMGA1, KATNAL1, IHH, INSIG1, AP3D1, HPGD, BFSP1,
ALK, PANX1, IL18R1, THEM4, PDZD11, RASL10B, FAM3A, WASHC2C, AP3S2, EIF2AK4, GRN, RARRES1, SMG9, DEF8, CYB5R1, NEIL2, GSK3B, SACM1L, B4GALT7, PIP5K1B, SPANXB1, PLD6, HEXA, MPP2, LPGAT1,
SLC7A14, VPS11, SYNGR3, SEC62, DOLPP1, PTTG3P, C5orf22, HSPA13, PTTG1, QTRT2, TM7SF2, ACTR3, ENY2, MAFF, DEFB129, C6orf89, SGSH, BBS4, SMIM29, EVI5L, ATAD1, MYBPC2, SCAPER, SNX10, MVD,
DNAJC8, MAP1LC3A, TESK1, MRPS25, SIN3B, CLVS1, TSPAN33, COCH, NHS, STT3B, SAMD11, CORO1C, TINCR, PTTG2, LYPD6, NXN, CLIP2, RBMS1, ACTR1A, SENP5, XYLT2, GPX3, TMEM64, BCL2L13, NUB1,
TRIM21, SH3KBP1, TEX44, MVK, AURKA, RALYL, VAPB, THRSP, GPRASP3, STARD4, DPYD, PIM3, SHISA5, DUSP22, CD55, AK9, ME2, GPN1, ZNF18, FNDC10, BEND4, CHAC1, MAPDA, ST13P18, CHIC1,
LEKR1, CDHR1, FHOD3, ACHE, SNX13, VCP, CPEB2, PEMT, SLC2A6, FRMPD1, NT5C2, PDHX, RGS17, RDH12, CLCN3, VSTM2A, POU2AF1, LMAN1, CTPS1, TCTN3, GFM1, MPI, TMUB1, SLC10A4, CDV3,
FCHSD2, NCOA2, BTG3, WWP1, POC5, TAOK1, LOC728613, LACTB, MAN1A2, SREBF1, TUBB, USP35, GFPT1, MAFG, NRG1, ZZEF1, AKAP6, SPHK2, GRIPAP1, KLHL12, KIF2A, LOC728743, MCAM, SDE2, AGPS,
PDCL, SLC71A1, LONP2, FADS1, ATAT1, HMGCS1, SOCS4, CNTN3, ACAT2, LRP8, DLX2, LSS, CADPS, DRD3, BLOC1S6, APTX, TRUB2, UBE2A, C1S, HABP4, SLC1A4, CCT8, DIPK1B, YKT6, SNX12,
STAU2, RABEP1, TERF2IP, SMG6, LOXL1, SLC29A4P1, STX7, NRAS, KRTAP19-2, TKTL1, MTHFD2, DNM3, NHLH1, HSPB8, TBC1D24, HMBOX1, ZFP90, SLC32A1, DHCR7, CCDC174, REEP1, MTMR6, ADRA1A, IL10RA, NAT10,
CDKN1A, PTGS1, SCRN1, LINC01548, LPCAT1, SLC25A16, AGMAT, SLC1A1, MCFD2, POU3F1, CSDE1, GEMIN8P4, FGF7, RHOF, DNAJA4, CNTNAP3, RUSC1-AS1, TMEM114, GALNT2, ATP6V1B2, OR7E24, INSYN1, MTCL3, KRABD2, KLF14,
NAV1, MSH2, TMEM245, LNPK, CREB3L3, SH3BGRL2, SUSD2, PELP1, PSME3, GABRG3, RLIMP3, RABL3, FADS2, TRIM58, TNFAIP2, SUDS3, FABP3, B3GNT8, ST8SIA1, ALKBH6, MAPRE1, OSBPL8, C8orf33, ZC2HC1C, HCN3,
MIMS1, APOL6, RPAP3, DCC, DLX6, RRM2B, RNF25, PARG, RRAS2, LOC642852, RNF149, SLC35B4, OR13C5, PLEKHA4, CLTB, PTPRA, MFN2, IGF2R, TMEM267, CITED1, DYNC1LI1, LSG1, TSBP1, CCDC169, ANKRD27,
EIF4A1P6, KLHDC10, GSS, NCBP2, TTPA, CABYR, MARCHF1, TOB2P1, ACER3, PRPS1L1, ULK4P3, RHOQP3, PFKFB4, GFER, ST13P1, DEPDC4, RSPO4, NCOA7, C1QL1, EGF, CADM2, KMT5A, UGT2B28, NAP1L4, CMAS,
ARHGDIA, DNAAF1, FZD5, TRIM69, MFSD8, PTGES, MLEC, SGSM1, CD276, AGPAT1, CDS2, OCRL, MPHOSPH10, MPHOSPH8, MRTO4, IL6, USP39, RPN1, IGFBP1, DCAF5, SMIM10L2B, BPNT2, UBAP1, TCF25, EIF4G2,
NAP1L5, NUDT19, ASAP1, FIGN, CREB3, EEA1, PTN, GPR174, GPR31, EPS8L1, MAP1LC3B, GABRE, VPS35, SIK2, STMN2, TMTC1, PRPF40B, DPYSL5, APLP2, TCAF1, TTC39A, TCTA, ANP32CP, SNX16, ADCYAP1R1,
MND1, SLC4A3, RCN2, AGK, ZBED10P, NLE1, EIF3C, AGTPBP1, C8orf82, HTR2C, ACSS2, TCP11L1, BCKDHB, KIF7, CAAP1, PRDM12, AIRE, RRAGC, GCAT, ALDH4A1, TUBB3, PSMA4, ATPAF1, OR14C36, SAYSD1,
RHEB, DNPEP, RAB3A, LCP2, ECT2, FDFT1, LOC729603, ALB, SLITRK6, CCDC127, POMT2, SSBP2, SPRR1B, WDR48, ATP2C1, SLC31A1, DPP7, VN1R2, ANKRD17, AAGAB, PATE2, TBC1D5, ARHGAP18, ANXA3, NUFIP2,
DMKN, ARCN1, PLCB4, CBL, EIF3B, DGCR6, ANKRD30BP2, LIPC, DES, SERPINF2, FAF2, JUND, SDF2L1, PMS2, SNCG, CHEK2P2, GAN, TARS2, CDC42, PSMD3, EPS15, PYROXD1, XPOT, FGF14-AS2, FKBP2,
ERCC6, RCCD1, PPM1E, VAT1, RAPGEF1, COG5, EAF1, PSMD8, COX6A2, IDH1, GHRH, EHBP1, GRPEL2, MN1, SEMA3C, QRFPR, HYOU1, C6orf62, FLJ21408, PLIN1, ECE1, RAB3GAP1, VAC14, MAS1L, SULF2,
UFM1, PKM, SLC30A6, HSD17B12, DYM, TMEM35A, SLC67A1, EFL1, RXRG, MTHFSD, CFAP144P1, ANO8, LGI2, LSM11, CRACD, LMBR1, CALB2, CACUL1, MID2, UAP1L1, TMEM208, AZIN1, DGCR6L, TMEM132E, SETD4,
AMOTL1, RNMT, CHRFAM7A, FGF7P6, TRMU, COMTD1, DMAC2L, ZNHIT1, NR1I3, ASB15, GAD2, VDAC1P1, MAGEL2, GLO1, RAB11FIP5, GALR1, RHOQ, ANO5, GBA1, ALDH2, E2F7, TBC1D14, SAMD5, CBR4, TXLNA,
OS9, CIB2, CENPE, MARK1, MEAF6, WBP1L, NOMO1, CROT, CALCOCO1, DNAJC28, CAMKMT, GOLGA8J, VKORC1L1, CERK, GRK5, KIF21A, B3GALT4, VGF, PDIA3, ANKRD34B, RNF19B, DCLK3, CDC16, MMP16, FBXO28,
ASAP2, RBM12B-AS1, UTP20, ARMH3, MPPED2, TMTC3, KIF3A, GATD3, GIGYF2, DUS2, OAT, CHRNA5, B4GALT6, KIF6, HLCS, TLX2, SRA1, PNPO, SULF1, ATP6V1G1, NOM1, MFSD6, OC90, RTL8C, RFX5,
CRKL, TNS3, CDH1, POLR2C, MYRIP, UBE2F, AIRIM, TRAPPC3L, PLA2G4E, NUDT21, MAN1B1, SUOX, TAB3, UBE4B, SWT1, MTMR11, F10, LRFN5, HSD17B7P2, PSMD11, PRKG1, ZDHHC15, IFT54, DRG2, CLCC1,
PI4K2A, DNAJB1, FAM174A, THAP8, ABTB3, FER1L4, FAR2, ACOT13, CACYBP, RNA28S5, INTS2, CD8B, CRACR2A, WLS, RAD17, PRPSAP1, ZDHHC8BP, IFIT5, OXSR1, TEN1, TECTA, LINC-PINT, CELF2, BTN3A3, NIPSNAP3B,
TPO, RUNDC3B, UNC5B-AS1, GEM, HOMER2, RAB11A, ARMCX1, VWA5A, ZNF705A, SDAD1, MCAT, DNAJC10, HSPD1, LOC100132306, NECAB2, ZPR1, PCSK4, PHLDA2, SOHLH2, CEND1, MTMR9, NGB, QPRT, NRSN1, GLG1,
TMEM47, GPATCH2L, LINC00574, VMAC, CLN8, PRPS1, BAALC-AS2, PREB, WDR3, FAM91A1, CFAP119, PLXNA3, TANGO2, L3MBTL2, CFAP97, TXNDC15, ZNF438, CCNY, RAMAC, RBPMS2, CPEB1, IRAK1, TTC1, DNAJC5, DNAJC16,
SLC27A4, FBXO43, GDI1, FBH1, EFNB3, OR8H2, LINC00886, SLC41A2, IMMT, EID1, SLC38A7, RBM11, DESI1, PDE4D, ISL1, GABRG2, CRYZ, MAP2K2, SAMD9, KCNJ5, SLC16A6P1, DLEU7, VAMP2, SNX4, CCDC40,
AHNAK2, SEMA6D, HAND1, CAB39, LANCL3, SHLD2, GEMIN5, SLC36A4, CYREN, CLUH, MAPK8IP1, UBE2J2, ELOA, PIPOX, SV2C, GPR176, CYB561, ABRAXAS2, CEP41, SMAP1, TMEM115, TRPT1, GHITM, DDIT3, SEZ6L,
OR6N1, PTPRS, SLC25A15, LOC100129361, GUSBP1, FAM174B, FLOT2, DGCR2, OR1F2P, OVCH1, ACADSB, ARHGEF35, GEN1, NUFIP1, TXLNG, NTSR1, RP9P, PBRM1, PBDC1, SPIC, RALBP1, DNAJC21, SHISAL2A, TMTC2, PACS1,
DBT, HSP90B1, SCOC, FBXO2, AKR1B1, MAGEC3, GLUD1, CELF6, CEP97, SYNRG, KIAA1328, HINT3, AVEN, DOK4, SERAC1, MORC1, PHF1, DHRS4-AS1, TOR1AIP2, TXNDC16, TBC1D22A, MAP7D2, GRIN3B, RDH11, GOLGA2P5,
TRIM2, DNER, RANBP6, UCK2, LOC100130331, SPMIP5, PAFAH1B2, DOLK, SEC23A, SLC16A6, MC5R, CEP290, USP5, GALT, SLC25A46, CDRT4, LOC100130256, CHP1, PDIA3P1, RIMKLA, SFMBT2, TMX4, HS6ST3, AP5M1, PTBP1,
FOXD4L4, OR5AP2, RBP4, KPLCE, MRPS22, CENPK, DOCK11, SLC7A1, HTR4, G3BP1, SYNJ1, RIMBP2, PDLIM4, PCYOX1, OR5T3, SDC3, SOD1, SRGAP1, SLC50A1, CHMP7, CTSLP6, ABCB6, CCDC196, HSDL1, DRD5,
PCYOX1L, RGS7, KCTD6, TNFSF13B, RBM34, KL, ADAMTS9, CERS1, VPS39, AFG3L2, INAFM1, SLC7A4, CCT5, SPATA24, INA, HUWE1, VAX1, ZBTB37, CARS1, TMEM50B, CD151, NDN, LOC732272, ATXN7L3B, PLK3,
ACTR8, EYA2, ZNF674, SRP72, PRPF4, RGMA, PPIP5K2, PSMD4, STAM2, EPB41L1, ARHGEF11, RTL8A, SEC61A2, EIF2AK2, TSC22D2, ZMYM3, DNAJC6, OSBPL10, OR2C1, RBBP9, C19orf12, DNAJC9, RBM15B, FRS3, C2orf66,
PIK3R4, PDGFB, TCEAL2, TMEM126B, SMARCC1, SENP8, SLC23A2, FAM167A, DYNLL2, KIAA0319, MEGF10, UCHL1, RIOK2, LOC643441, WDR31, NCKAP1, RTN3, MPPE1, ASL, DLAT, MFSD1, TCEA3, VPS4A, COL11A1, PCED1B,
MSANTD4, PRDX2, UVSSA, RERE, PARD6G, DNAJC13, ATG9B, KBTBD6, CHRNA3, MSANTD3, ATP6AP2, PTPN7

Low expression (439):
HNRNPH1, ERH, EFCC1, PGM2, TMEM50A, EPHB1, FIBCD1, ZNF677, MICU2, DUSP23, CCDC47, THAP7, COL4A4, CARD17P, TNFRSF4, GJD4, ZNF525, DGKQ, SKP2, TMEM35B, AFAP1L1, LSM3, MED21, LINC01565, AMHR2,
EMC6, ZNF765, MRPL33, LCN1, PSMB9, LPL, APOL5, RPS15A, CTHRC1, CCL4, FBXL9P, RPL35A, KTN1-AS1, RPS6KA3, HBD, MVB12A, CACNA1F, CRLS1, PFN3, C1orf74, VWA5B1, IGFBP4, LAG3, CAPN5, OGN,
EIF1P3, MRPL43, H4C6, MAT1A, NOXO1, NACA, HBB, A4GALT, POP5, SNRPC, COMMD1, GPR63, STX8, CLEC4A, NKX6-3, TXNDC12, ORM2, COMMD10, FEZ2, F11, TFPI, HLF, CLDND2, CALML6, COLEC11,
LOC100129492, RASIP1, MGAT1, CSAG3, RPS27A, LOC338667, MNS1, SLC39A8, PRKCH, DGKG, TOMM6, ALAS2, ST20, DECR2, RPL36, TCF15, NR2F1-AS1, RGN, PIGF, TM4SF1, EED, H4C14, JTB, SPRY1, AXIN2,
DUSP2, MYO5C, ITGAV, RPL39, SERTAD1, NFKBIL1, SCGB3A1, SPATA7, CLEC3B, NHLRC4, NDUFS4, SPTSSA, TNFSF10, GDPD3, LGALS3, RPL29P2, RPL32, H3C1, FBXW10B, MDP1, SFTA1P, LOC644083, HAPLN3, CSRP2, SPRY2,
TRAF3IP2-AS1, SFT2D1, COL4A2, KDM4D, CARD9, DRC10, DERA, LIPT2, PAQR3, OVOL3, SAP30, AKAP11, ST7L, ZNF347, CCNP, B4GALNT2, CFAP299, RPL10A, TMEM109, ADCY4, NUP35, RPS7, ZBTB22, C1QTNF4, CDHR5,
MSRA, EIF3E, SLC26A1, HNRNPR, COG3, DPM3, EPN1, KCNK13, CELA1, RPL21P44, RBBP8NL, VSTM1, RPS17, ZBTB8OSP1, MFAP3, APOO, SAT2, ICAM2, EIF1, LRRC23, CGRRF1, ELF2, ALG13, RPL27, TCEAL8,
CYP1B1, LOC100129321, CCDC148, ZFAS1, NRN1, HBA1, MSX1, FAM185A, B4GALNT3, SOBP, RPL22, KRT17, GPBP1, SUMO2, TNFRSF19, CT45A3, YWHAH-AS1, SH2D3A, LTK, RPL37, MED20, ARID3C, CEL, LSM8, PCDHB18P,
DEGS2, NACA2, TPBG, ZBTB6, LOC100286946, INCA1, ZNF879, FAHD2A, RCBTB2, RPL21, CKLF, ARHGAP10, CDC20, TMEM184A, CHRNE, SIRAL2, RAD51C, LOC100288911, MRPS18C, PCDHGA5, CALCRL, ITGAE, ZNF721, SNED1, ACER2,
RNF19A, H3P6, ALOX12B, PRR11, CACNA2D1, ZNF682, THAP2, PET100, IRAK1BP1, SPATA33, DPY19L1, RPL29, RNU12-2P, MRPS24, RPS15, FOXE3, AMT, LOC100294391, FAM50B, RPS18, MAGEA8, MBNL2, DEPDC1B, HELQ, MED28,
THSD1, TEKTIP1, RPL26, GNG11, ITIH2, KREMEN2, SLC39A5, PRSS30P, ZNF48, ZBTB8A, F13A1, IGFALS, IL17RC, HACL1, PRSS42P, KRT10, ANKLE1, LOC100130856, PLEKHH2, OR2T5, ETHE1, RPS10P7, LGALS7B, KCNK4, TSPAN16,
GUCY1A2, RPL13AP5, SUV39H2, ZC3H12D, PDGFRL, TPTE, MYADML, IFIT1, FLJ45513, MORN1, H2BC15, MANSC1, DCPS, SNRPE, SRPK3, RPS26P11, LXN, OSGIN1, SLC13A2, GBP5, PLAC9, FBLN7, SF3A3, MC3R, PDE9A,
IL17C, RPS29, LCN8, ETV1, ANGPTL8, ICAM3, NGDN, NOA1, EMC8, HOXA4, JPH1, RSPH9, COA4, UQCC4, KRT33B, TMEM216, LAP3, ITPRIPL1, PLCXD1, ZNF511, NAA11, KCNK12, SGCA, ACBD6, EGR1,
PEX6, BBS10, CROCC, FCMR, LRRC42, EIF2S2, MCMBP, EXOSC4, DYNLRB2, C15orf61, LOC390282, RXYLT1, BOLA1, SEBOX, RPL27A, METTL23, SH2D6, DYRK2, LINC00619, C12orf57, MAMDC2, H4C12, FUT5, ATP5MJ, PCDHGB4,
ALDH3A1, RPS3A, RPL13AP3, CHMP2A, WDR90, TRABD2A, SMN2, KRTAP10-6, SPRED3, NFKB1, TM4SF18, LMX1B, CYB5A, GPR20, DCP1A, RPL18AP3, SUMO1P1, RPL7, ST20-AS1, POLR2F, H2BC18, SMIM8, ERCC6L2-AS1, TFAP2E, KLF1,
NRXN1, ZNF843, COX7A1, PKDCC, KRCC1, RPL10P1, NR2F1, NUDT9, RPS4Y1, DOK6, FAM135B, ACTR3BP2, PLGRKT, SPDYE1, LMO2, LINC01341, MAPK15, SLITRK3, RPS16, ATP5PF, POLR3GL, LAMP5, MAGOHB, RCOR1, RPS10,
GRAP, SLC16A2, CTNNAL1, USP48, S100P, LLGL2, ZNF862, CHCHD7, RPL13AP6, BCAT2, TNR, NPR1, TOMM7, RPL30, RPS5, DNMT3A, KCNT1, INTS15, INKA2, H4C8, TINAGL1, COL23A1, PAX5, OR1N2, SMIM19,
S1PR4, EEF1AKMT1, UFC1, PTPN2, CABIN1, PTK7, POLR2G, SSBP3, OR2Y1, DEK, CARD11, TLNRD1, ZNF574, PRDM8

Set: nucleus of the diagonal band, left, horizontal division
